Organism: Macaca mulatta
Source: Gene Ontology annotations
Aspect: cellular component
Evidence codes: IBA biological aspect of ancestor; IEA electronic annotation; ISS sequence or structural similarity

Genes annotated directly (5):
- BLOC1S6 (biogenesis of lysosomal organelles complex 1 subunit 6): is active in, IEA
- CDH8 (cadherin 8): is active in, IBA | located in, IEA
- GPER1 (G protein-coupled estrogen receptor 1): located in, ISS
- IGSF3 (immunoglobulin superfamily member 3): is active in, IEA
- KCNA2 (potassium voltage-gated channel subfamily A member 2): is active in, IBA | located in, IEA

Genes annotated directly: located in, IEA (16):
- GAD1 (glutamate decarboxylase 1)
- KCNA1 (potassium voltage-gated channel subfamily A member 1)
- KCNA6 (potassium voltage-gated channel subfamily A member 6)
- KCNAB2 (potassium voltage-gated channel subfamily A regulatory beta subunit 2)
- PRRT2 (proline rich transmembrane protein 2)
- ROR1 (receptor tyrosine kinase like orphan receptor 1)
- SCN9A (sodium voltage-gated channel alpha subunit 9)
- SEPTIN6 (septin 6)
- SLC1A1 (solute carrier family 1 member 1)
- SLC4A10 (solute carrier family 4 member 10)
- SLC6A3 (solute carrier family 6 member 3)
- SLC8A2 (solute carrier family 8 member A2)
- SLC8A3 (solute carrier family 8 member A3)
- SLC9A6 (solute carrier family 9 member A6)
- TANC1 (tetratricopeptide repeat, ankyrin repeat and coiled-coil containing 1)
- TPBG (trophoblast glycoprotein)

Genes annotated directly: is active in, IBA (10):
CRHR2, KCNC1, KCNC2, KCNC3, KCNC4, NTRK2, NTS, SNCA, SNCB, SNCG

Further genes annotated to more specific terms (36):
ACTG1, AP1S1, AP3D1, CALB1, CALM3, CPLX1, CPLX3, CPLX4, GHRH, ITSN1, LRRK2, MICAL1, MPP4, NAPA, NAPB, NMU, NOS1, OPHN1, PRKCB, PRKCG, PRNP, PRSS12, RAB3A, SCGN, SLC18A1,
SLC18A2, SLC18A3, SLC32A1, SNAP25, SYP, TNN, TSPOAP1, UNC13A, UNC13B, UNC13C, VAMP2

GO term: axon terminus
Terminal inflated portion of the axon, containing the specialized apparatus necessary to release neurotransmitters. The axon terminus is considered to be the whole region of thickening and the terminal button is a specialized region of it.
Identifier: GO:0043679
Synonyms: axon terminal; nerve ending
Parent terms: is a neuron projection terminus; is a presynapse; part of distal axon
Child terms with annotated genes: terminal bouton (28); calyx of Held (8); cone cell pedicle (2)
